dna damage response, detection of dna damage
Homo sapiens, Harmonizome dataset GO Biological Process Annotations

The series of events required to receive a stimulus indicating DNA damage has occurred and convert it to a molecular signal. (Gene Ontology, GO_0042769)

Link: http://amigo.geneontology.org/amigo/term/GO:0042769
Set type: biological process
Association: gene-biological process associations from curated gene annotations
Measurement: association by literature curation

Genes (9):
HMGA2, PARP1, MRPS26, MRPS35, MRPS9, MRPS11, SOX4, DNAJA1, PNKP
